Organism: Mus musculus
Source: Gene Ontology annotations
Aspect: molecular function
Evidence codes: EXP inferred from experiment; IDA direct assay; IEA electronic annotation; ISO sequence orthology

Genes annotated directly (8):
- Cyp2c40 (cytochrome P450, family 2, subfamily c, polypeptide 40): enables, IDA PMID:10908295; IEA
- Cyp1a1 (cytochrome P450, family 1, subfamily a, polypeptide 1): enables, IEA
- Cyp2c29 (cytochrome P450, family 2, subfamily c, polypeptide 29): enables, IDA PMID:9721182; IEA; ISO
- Cyp1a2 (cytochrome P450, family 1, subfamily a, polypeptide 2): enables, IEA
- Cyp1b1 (cytochrome P450, family 1, subfamily b, polypeptide 1): enables, IEA
- Cyp2c23 (cytochrome P450, family 2, subfamily c, polypeptide 23): enables, EXP PMID:15084647; ISO; IEA
- Cyp2c39 (cytochrome P450, family 2, subfamily c, polypeptide 39): enables, EXP PMID:9721182; IEA; ISO
- Cyp2c38 (cytochrome P450, family 2, subfamily c, polypeptide 38): enables, IDA PMID:9721182; ISO

Genes annotated directly: enables, ISO (10):
- Cyp2j11 (cytochrome P450, family 2, subfamily j, polypeptide 11)
- Cyp2j6 (cytochrome P450, family 2, subfamily j, polypeptide 6)
- Cyp2j13 (cytochrome P450, family 2, subfamily j, polypeptide 13)
- Cyp2c37 (cytochrome P450, family 2. subfamily c, polypeptide 37)
- Cyp2j5 (cytochrome P450, family 2, subfamily j, polypeptide 5)
- Cyp2j7 (cytochrome P450, family 2, subfamily j, polypeptide 7)
- Cyp2c50 (cytochrome P450, family 2, subfamily c, polypeptide 50)
- Cyp2j12 (cytochrome P450, family 2, subfamily j, polypeptide 12)
- Cyp2j9 (cytochrome P450, family 2, subfamily j, polypeptide 9)
- Cyp2j8 (cytochrome P450, family 2, subfamily j, polypeptide 8)

GO term: arachidonate 14,15-epoxygenase activity
Catalysis of an NADPH- and oxygen-dependent reaction that converts arachidonic acid to cis-14,15-epoxyeicosatrienoic acid.
Identifier: GO:0008404
Synonyms: arachidonic acid 14,15-epoxygenase activity
Parent terms: is a arachidonate epoxygenase activity
